Organism: Homo sapiens
Source: Harmonizome dataset DrugBank Drug Targets
Set type: drug
Association: protein-drug associations by manual literature curation
Measurement: association by literature curation

Genes (13):
- CFTR (CF transmembrane conductance regulator)
- KCNC4 (potassium voltage-gated channel subfamily C member 4)
- PDPK1 (3-phosphoinositide dependent protein kinase 1)
- PIM1 (Pim-1 proto-oncogene, serine/threonine kinase)
- PRKACA (protein kinase cAMP-activated catalytic subunit alpha)
- PRKCQ (protein kinase C theta)
- PYGL (glycogen phosphorylase L)
- PYGM (glycogen phosphorylase, muscle associated)
- REG1A (regenerating family member 1 alpha)
- RHO (rhodopsin)
- SERPINB3 (serpin family B member 3)
- SMAD2 (SMAD family member 2)
- TAOK2 (TAO kinase 2)

Gene list: Phosphonoserine
Link: http://www.drugbank.ca/drugs/DB04522
